Phenotype: abnormal head
Species: Xenopus tropicalis
Database: Xenbase phenotype annotations
Description: Abnormality of head.
Identifier: XPO:0100002
Synonyms: abnormality of head

Genes whose perturbation gives this phenotype (1):
- rapgef5 (Rap guanine nucleotide exchange factor 5): mRNA injection PMID:32986719
